Structure: embryonic protocerebrum
Species: Drosophila melanogaster
Database: Alliance of Genome Resources curated wild-type expression
Description: Protocerebrum of the embryo. It is the most anterior of the supraesophageal neuromeres, located anterior to the deutocerebral neuromere. It is derived from the labral and ocular segments.
Identifier: FBbt:00001066
Synonyms: neuromere b1
Parent terms: is a embryonic supraesophageal neuromere; is a protocerebrum; is a anterior ectoderm derivative
Child terms with annotated genes: anterior protocerebral neuromere (1)

Genes expressed here (14):
- ems (empty spiracles): (embryonic stage 15, immunohistochemistry) PMID:11731230
- toy (twin of eyeless): (dorsal closure stage, immunohistochemistry) PMID:11335113; (embryonic stage 13, immunohistochemistry) PMID:11335113; 7 more
- sv (shaven): (embryonic stage 14, immunohistochemistry) PMID:12702651; (embryonic stage 14, RNA in situ) PMID:12702651; 2 more
- eya (eyes absent): (embryonic stage 10, RNA in situ) PMID:11731450
- dac (dachshund): (embryonic stage 11, immunohistochemistry) PMID:12835380
- fuss (fussel): (embryonic stage 16, RNA in situ) PMID:22874913; (embryonic stage 13, RNA in situ) PMID:22874913; 2 more
- Poxn (Pox neuro): (embryonic stage 14, immunohistochemistry) PMID:12702651; (embryonic stage 13, immunohistochemistry) PMID:12702651
- TfAP-2 (Transcription factor AP-2): (embryonic stage 14, RNA in situ) PMID:9867351
- scro (scarecrow): (embryonic stage 13, RNA in situ) PMID:10842079; (embryonic stage 14, RNA in situ) PMID:10842079; 3 more
- tll (tailless): (embryonic stage, RNA in situ) PMID:9334278
- so (sine oculis): (embryonic stage 10, in situ reporter) PMID:18089014
- 18w (18 wheeler): (embryonic stage, in situ reporter)
- oc (ocelliless): (embryonic stage 12, RNA in situ) PMID:11731450
- ey (eyeless): (embryonic stage 13, immunohistochemistry) PMID:11335113; (embryonic stage 14, immunohistochemistry) PMID:11335113; 6 more

Further genes annotated to more specific terms (1):
- dsf (dissatisfaction)
